Cell type: T cells, Colon
Species: Homo sapiens
Database: singleCellBase
Subtypes: T follicular helper cells; T helper 17; T helper 17 cells; T helper 17-like cells; Co-stimulatory T cells; Cytotoxic T cells; Exhausted T cells; Gamma delta T cells; Mitotic T cells; CD4+/CD8+; Regulatory T cells (Treg); Activated T cells
Papers: Lineage-dependent gene expression programs influence the immune landscape of colorectal cancer | Characterisation of CD4+_T-cell subtypes using single cell RNA sequencing and the impact of cell number and sequencing depth | Mucosal Profiling of Pediatric-Onset Colitis and IBD Reveals Common Pathogenics and Therapeutic Pathways | Single-Cell Transcriptome Analysis Reveals Gene Signatures Associated with T-cell Persistence Following Adoptive Cell Therapy | Distinct microbial and immune niches of the Human colon
Tissue: Colon

Markers, PMID 32451460 (4):
- CXCL13 (C-X-C motif chemokine ligand 13)
- MAF (MAF bZIP transcription factor)
- CXCR5 (C-X-C motif chemokine receptor 5)
- PDCD1 (programmed cell death 1)

Markers, PMID 32451460 (6):
- IL22 (interleukin 22)
- CCR6 (C-C motif chemokine receptor 6)
- RORA (RAR related orphan receptor A)
- IL17A (interleukin 17A)
- KLRB1 (killer cell lectin like receptor B1)
- IL17F (interleukin 17F)

Markers, PMID 33188258 (1):
CCR6

Markers, PMID 31730855 (34):
IL17RE, BHLHE40, AQP3, DPP4, MGAT4A, CRIP1, CCL20, TNFAIP3, AC020571.3, TNFSF13B, ADAM19, RPLP1, SLC4A10, IL7R, CTSH, RORA, IL23R, ERN1, NFKBIZ, ANXA1, IL22, S100A4, CCR6, RPLP0, MYADM,
NFKBIA, GPR183, SLAMF1, KLF6, S100, TTC39C, TNFRSF25, IL4I1, PPP1R15A

Markers, PMID 31730855 (34):
- MYADM (myeloid associated differentiation marker)
- CCR6 (C-C motif chemokine receptor 6)
- DPP4 (dipeptidyl peptidase 4)
- IL23R (interleukin 23 receptor)
- KLF6 (KLF transcription factor 6)
- RPLP1 (ribosomal protein lateral stalk subunit P1)
- TTC39C (tetratricopeptide repeat domain 39C)
- IL4I1 (interleukin 4 induced 1)
- AQP3 (aquaporin 3 (Gill blood group))
- IL17RE (interleukin 17 receptor E)
- SLAMF1 (signaling lymphocytic activation molecule family member 1)
- S100
- IL22 (interleukin 22)
- TNFRSF25 (TNF receptor superfamily member 25)
- RORA (RAR related orphan receptor A)
- RPLP0 (ribosomal protein lateral stalk subunit P0)
- MGAT4A (alpha-1,3-mannosyl-glycoprotein 4-beta-N-acetylglucosaminyltransferase A)
- SLC4A10 (solute carrier family 4 member 10)
- ANXA1 (annexin A1)
- NFKBIA (NFKB inhibitor alpha)
- CCL20 (C-C motif chemokine ligand 20)
- TNFSF13B (TNF superfamily member 13b)
- TNFAIP3 (TNF alpha induced protein 3)
- ADAM19 (ADAM metallopeptidase domain 19)
- ERN1 (endoplasmic reticulum to nucleus signaling 1)
- GPR183 (G protein-coupled receptor 183)
- PPP1R15A (protein phosphatase 1 regulatory subunit 15A)
- CRIP1 (cysteine rich protein 1)
- NFKBIZ (NFKB inhibitor zeta)
- S100A4 (S100 calcium binding protein A4)
- AC020571.3
- BHLHE40 (basic helix-loop-helix family member e40)
- CTSH (cathepsin H)
- IL7R (interleukin 7 receptor)

Markers, PMID 32451460 (4):
ICOS, CD28, TNFRSF9, TNFRSF14

Markers, PMID 32451460 (7):
- GNLY (granulysin)
- GZMA (granzyme A)
- GZMK (granzyme K)
- IFNG (interferon gamma)
- IL2 (interleukin 2)
- NKG7 (natural killer cell granule protein 7)
- PRF1 (perforin 1)

Markers, PMID 31484655 (1):
EOMES

Markers, PMID 32451460 (5):
HAVCR2, CTLA4, TIGTI, LAG3, PDCD1

Markers, PMID 31730855 (37):
- AREG (amphiregulin)
- CCDC57 (coiled-coil domain containing 57)
- CD55 (CD55 molecule (Cromer blood group))
- CXCR4 (C-X-C motif chemokine receptor 4)
- DUSP2 (dual specificity phosphatase 2)
- EZR (ezrin)
- FAM177A1 (family with sequence similarity 177 member A1)
- FOS (Fos proto-oncogene, AP-1 transcription factor subunit)
- FTH1 (ferritin heavy chain 1)
- FXYD2 (FXYD domain containing ion transport regulator 2)
- GADD45B (growth arrest and DNA damage inducible beta)
- GPCPD1 (glycerophosphocholine phosphodiesterase 1)
- KLF2 (KLF transcription factor 2)
- LEF1 (lymphoid enhancer binding factor 1)
- LEPROTL1 (leptin receptor overlapping transcript like 1)
- LITAF (lipopolysaccharide induced TNF factor)
- LMNA (lamin A/C)
- LSR (lipolysis stimulated lipoprotein receptor)
- LYPD3 (LY6/PLAUR domain containing 3)
- NELL2 (neural EGFL like 2)
- NUCB2 (nucleobindin 2)
- PABPC1 (poly(A) binding protein cytoplasmic 1)
- PLAC8 (placenta associated 8)
- PTP4A1 (protein tyrosine phosphatase 4A1)
- RH
- RIPOR2 (RHO family interacting cell polarization regulator 2)
- RTKN2 (rhotekin 2)
- SARAF (store-operated calcium entry associated regulatory factor)
- SC5D (sterol-C5-desaturase)
- SLC2A3 (solute carrier family 2 member 3)
- SNN (stannin)
- SOX4 (SRY-box transcription factor 4)
- TCF7 (transcription factor 7)
- VPS37B (VPS37B subunit of ESCRT-I)
- YPEL5 (yippee like 5)
- ZFP36L2 (ZFP36 like 2 zinc finger CCCH-type)
- ZNF331 (zinc finger protein 331)

Markers, PMID 31730855 (37):
AREG, CCDC57, CD55, CXCR4, DUSP2, EZR, FAM177A1, FOS, FTH1, FXYD2, GADD45B, GPCPD1, KLF2, LEF1, LEPROTL1, LITAF, LMNA, LSR, LYPD3, NELL2, NUCB2, PABPC1, PLAC8, PTP4A1, RH,
RIPOR2, RTKN2, SARAF, SC5D, SLC2A3, SNN, SOX4, TCF7, VPS37B, YPEL5, ZFP36L2, ZNF331

Markers, PMID 31730855 (36):
ANP32A, ACTR3, AP2S1, ACTG1, ACTL6A, ACOT7, ABRACL, AP1S1, ALDOA, ABI3, ANAPC15, AR, ADA, APOBEC3C, AIP, ACTR2, AKR1B1, ANAPC11, ACAA2, ANLN, AP1M1, ANXA5, AQP3, ANP32E, ALOX5AP,
ACYP1, ADRM1, AKR7A2, ARF5, ACTB, ABHD17A, ANP32B, ACAT2, ADSL, AP2M1, ANXA2

Markers, PMID 31730855 (36):
- ABHD17A (abhydrolase domain containing 17A, depalmitoylase)
- ABI3 (ABI family member 3)
- ABRACL (ABRA C-terminal like)
- ACAA2 (acetyl-CoA acyltransferase 2)
- ACAT2 (acetyl-CoA acetyltransferase 2)
- ACOT7 (acyl-CoA thioesterase 7)
- ACTB (actin beta)
- ACTG1 (actin gamma 1)
- ACTL6A (actin like 6A)
- ACTR2 (actin related protein 2)
- ACTR3 (actin related protein 3)
- ACYP1 (acylphosphatase 1)
- ADA (adenosine deaminase)
- ADRM1 (ADRM1 26S proteasome ubiquitin receptor)
- ADSL (adenylosuccinate lyase)
- AIP (AHR interacting HSP90 co-chaperone)
- AKR1B1 (aldo-keto reductase family 1 member B)
- AKR7A2 (aldo-keto reductase family 7 member A2)
- ALDOA (aldolase, fructose-bisphosphate A)
- ALOX5AP (arachidonate 5-lipoxygenase activating protein)
- ANAPC11 (anaphase promoting complex subunit 11)
- ANAPC15 (anaphase promoting complex subunit 15)
- ANLN (anillin, actin binding protein)
- ANP32A (acidic nuclear phosphoprotein 32 family member A)
- ANP32B (acidic nuclear phosphoprotein 32 family member B)
- ANP32E (acidic nuclear phosphoprotein 32 family member E)
- ANXA2 (annexin A2)
- ANXA5 (annexin A5)
- AP1M1 (adaptor related protein complex 1 subunit mu 1)
- AP1S1 (adaptor related protein complex 1 subunit sigma 1)
- AP2M1 (adaptor related protein complex 2 subunit mu 1)
- AP2S1 (adaptor related protein complex 2 subunit sigma 1)
- APOBEC3C (apolipoprotein B mRNA editing enzyme catalytic subunit 3C)
- AQP3 (aquaporin 3 (Gill blood group))
- AR (androgen receptor)
- ARF5 (ARF GTPase 5)

Markers, PMID 32451460 (4):
CD4, CD8B, CD8A, IL7R

Markers, PMID 32451460 (4):
CD4, CD8A, CD8B, IL7R

Markers, PMID 32451460 (3):
- TRDC (T cell receptor delta constant)
- TRGC2 (T cell receptor gamma constant 2)
- TRGC1 (T cell receptor gamma constant 1)

Markers, PMID 31730855 (34):
AC017002.1 BATF CAMK1 CCR8 CD2 CD4 CDKN2A CLEC7A CTLA4 CXCR6 CYTOR DNPH1 F5 FOXP3 FRMD4B GK GPX1 IL10 IL1R1 IL2RA LAIR2 LGMN MAF MIR4435-2HG PBXIP1
PHTF2 PRDM1 SPOCK2 STING1 TNFRSF18 TNFRSF1B TNFRSF4 ZC2HC1A ZC3H12D

Markers, PMID 31730855 (34):
IL10 MAF ZC2HC1A PHTF2 CXCR6 SPOCK2 TNFRSF4 CD2 IL1R1 TNFRSF18 DNPH1 CAMK1 IL2RA CCR8 BATF ZC3H12D LAIR2 F5 STING1 GK AC017002.1 FRMD4B CTLA4 CYTOR GPX1
TNFRSF1B LGMN MIR4435-2HG CD4 CDKN2A PBXIP1 FOXP3 PRDM1 CLEC7A

Markers, PMID 32066951 (2):
- FOXP3 (forkhead box P3)
- IL2RA (interleukin 2 receptor subunit alpha)

Markers, PMID 32451460 (5):
- TGFB1 (transforming growth factor beta 1)
- FOXP3 (forkhead box P3)
- IL4R (interleukin 4 receptor)
- IKZF2 (IKAROS family zinc finger 2)
- IL2RA (interleukin 2 receptor subunit alpha)

Markers, PMID 31217164 (12):
CD2 TNFRSF18 TRBC2 TRAC CD3E CD3D TNFRSF4 LTB CD7 CXCL13 CD3 TRBC1
